Organism: Mus musculus
Source: Enrichr library Allen Brain Atlas
Set type: genes expressed above or below the brain average in a brain structure
Resource: http://www.brain-map.org/

Up-regulated or higher (301):
Abcb7, Acer3, Adam28, Adap2, Adh4, Agmo, Ahnak, Alas2, Aldh1a1, Aloxe3, Alx4, Amhr2, Angpt4, Angptl7, Ankrd1, Ankrd61, Anxa1, Art5, Ascl2, Asf1a, Atoh8, Atp5mc1, Atp7b, Atpsckmt, Axin2,
Bcl10, Birc3, Bpifb6, Btg4, Btla, C11ORF65, C11ORF88, C17ORF53, C19ORF18, C2cd4c, C3ar1, C9ORF85, Cacna2d4, Casp2, Casp4, Casp8, Ccdc18, Ccin, Ccl17, Ccl25, Ccr2, Ccr8, Cd3g, Cd53, Cd79b,
Cdk15, Cdk2, Cenpp, Cfi, Cflar, Chchd4, Chlsn, Chmp6, Chrna9, Cib1, Cidea, Cldn2, Clec4a2, Clec4g, Colec10, Cop1, Cplx3, Crx, Cxcl2, CXORF23, CXORF65, Cxxc4, Dcst1, Ddb2, Ddo,
Dnhd1, Dock11, Dock7, Dpy19l2, Dsg4, Dydc1, Edn1, Egflam, Elmod2, Emp1, Erich6b, Fam169a, Fancc, Fat4, Fbxl7, Fcer2a, Fcgbp, Fcgr2b, Fcgrt, Fgf23, Foxd4, Frem2, Fzd6, Gabrr1, Gabrr2,
Gc, Gdf15, Gdpd4, Ggcx, Gins2, Gnat2, Gnb1l, Gpam, Gpr179, Gpr33, Gpr55, Gpr82, Gucy2d, Gucy2f, Gys2, Haus6, Hgd, Hnf4g, Hoxd4, Hpx, Hs1bp3, Icam1, Id1, Ifitm3, Igfals,
Igsf1, Igsf5, Il20rb, Inhbe, Irgc, Itga1, Itga8, Itgad, Kcng2, Kdm4d, Klk12, Klkb1, Krt36, Krtap15-1, Lcn2, Lims2, Lman1l, LOC102723899, LOC102723903, Loxl2, Lrrc18, Lypd5, Mael, Mall, Map2k2,
Marchf9, Mei4, Meox2, Mfsd1, Minpp1, Mmp14, Mrc1, Ms4a8a, Msr1, Mtrf1l, Myo1h, Myocd, Nek8, Neurl2, Nfkb2, Nhej1, Nherf4, Nkg7, Nmu, Nr0b1, Nrm, Nt5e, Ntsr2, Nudt16, Nyx,
Ogg1, Oplah, Opn1mw, Or13j1, Id3, OR1L6, OR3A3, Or4n5, Or52d1, Or56a3, OR5J2, Or6n1, Or6s1, Or9a2, Ovch2, P2rx2, Pcdha6, Pgap1, Pgpep1l, Pgr, Phldb2, Pigc, Pkd1l1, Pkhd1l1, Plac8,
Pm20d2, Polq, Polr2c, Prdm6, Prg2, Prps1l1, Prss50, Ptchd3, Ptpn13, Pygl, Pygm, Rab33a, Rag2, Reg4, Rgs13, Rhbg, Rhcg, Rhoc, Riiad1, Rnase13, RNASET2, Rsad2, Rsbn1l, S100a6, Samd11,
Scarf1, Scn9a, Sec61b, Septin1, Serpina11, Serpinb12, Serpinb2, Six5, Slc11a1, Slc14a2, Slc24a1, Slc25a29, Slc25a43, Slc26a1, Slc5a8, Slc67a1, Slc6a18, SLCO1B3, Slco4c1, Slf1, Slmap, Smarca4, Smc4, Snai3, Sox14,
Sox6, Spaca7, Spdef, Specc1l, Spo11, Spopl, Srd5a1, Stx3, Tacr2, Tbpl2, Tceal7, Tes, Tex11, Tktl2, Tlcd2, Tlr9, Tmem221, Tmem39a, Tmprss15, Tmtc3, Tmtc4, Tnfrsf11a, Tnfrsf13c, Tnfrsf14, Tnfsf18,
Tnni3, Tpd52l1, Tph1, Trem1, Ttll9, Twist2, Uba1, Ubqln2, Usp53, Vax1, Vsig10l, Wdfy4, Wdr27, Yes1, Zfp296, Zfp41, Zfp467, Zfp64, Zfp689, Zfp846, Zfpm2, Zkscan14, ZNF558, ZNF565, ZNF616,
Znrf4

Down-regulated or lower (300):
Abcd4, Abhd16a, Abhd3, Abraxas2, Acads, Ache, Adam11, Adgrl2, Adrm1, Agtr1a, Aktip, Alg2, Ankrd10, Anln, Ap1m1, Ap2m1, Ap3s1, Apom, Arhgap36, Arhgdia, Arhgdig, Arpc2, Ascc2, Atp5pb, Rad54l,
Atxn2, B3gnt8, B4galt5, B4galt6, Bag2, Bbox1, Bcap31, Bcl2l2, Bcl7b, Bfar, Blmh, Bmpr2, C10ORF35, C14ORF37, C19ORF43, C19ORF47, C1qbp, C3ORF38, C6ORF203, Calb2, Cant1, Capza1, Carhsp1, Ccdc137, Cd8b1,
Cd99l2, Cdc34, Cdc42ep1, Cdk5, Cdo1, Cfap68, Cltb, Cnot1, Cntn1, Col4a2, Comtd1, Copa, Cops8, Cpsf3, Csdc2, Ctnnbip1, Daam1, Daam2, Dad1, Dbnl, Dennd5a, Dhcr7, Dlat, Dlx1, Dnaja4,
Dnajb12, Dnajb4, Dnajc15, Dpf2, Drc3, Dyrk1a, E2f3, E2f4, Edf1, Eif4a3, Entpd6, Eps15l1, Ercc4, Erh, Erp29, Evi2b, F2, Fam162a, Fam199x, Fam98c, Fbrs, Fbxl4, Fdps, Fkbp2, Foxb1,
Frmd4a, Fzd8, Gabarap, Galnt11, Gfi1b, Gjb1, Glis2, Gmfb, Gng11, Gpr137, Gpr85, Gtf2h2, Gtf3c6, Guca1b, Hdac6, Hinfp, Hip1, Hlcs, Homer2, Hsd17b13, Ift52, Ikbkb, Ilkap, Ints1, Ipo13,
Isg15, Itfg1, Jkamp, Jund, Kcnk16, Kctd9, Kdg4, KIAA0895, Kifc1, Kin, Klc2, Klhl24, Krt23, L2hgdh, Larp1, Lcmt1, Lgals8, Lig1, Lime1, Lsm4, Mapk9, Mapre1, Marco, Mcee, Mcrip2,
Mcrs1, Mef2b, Metap1d, Mettl6, Mpnd, Mrpl12, Mrpl20, Mrpl39, Mrpl45, Mrps12, Mrps22, Mrps28, Mrps5, mt-Nd3, Mvd, Myh11, Myh4, Naa10, Ncstn, Ndufs1, Ndufv2, Negr1, Nfasc, Nfkbie, Ngdn,
Nit2, Nle1, Nol3, Nr4a2, Nsfl1c, Nsun2, Ntf5, Nudt1, Odf2l, Olfml2b, Oma1, Omg, Os9, Osgin1, Ostc, Paics, Pakap, Pam16, Pcdh17, Pcsk1n, Pde6d, Pdgfa, Penk, Pex14, Pfdn1,
Pfdn2, Pglyrp2, Phkb, Plekha1, Pllp, Pnpo, Poc5, Pofut2, Polr3c, Prelid3b, Prkcsh, Rax, Proz, Ptgr2, Qki, Rabl2, Ranbp10, Rbck1, Rcsd1, Reep5, Ret, Rexo2, Rfk, Riox2, Rmnd1,
Rpl35a, Rps12, Rps13, Rps15, Rps19, Rps7, Rsrc1, Saa1, Sbno1, Scand1, Sdf2, Sec11c, Setd5, Sf3a1, Sfrp2, Sh3glb2, Slbp, Slc20a1, Slc30a9, Slc35b2, Slc41a3, Slc5a3, Slc9a7, Smurf1, Snrnp27,
Spryd4, Ssr1, Ssr4, Stn1, Syt4, Tbc1d10b, Tead2, Tfcp2, Tfpt, Thoc3, Tmed4, Tmem125, Tmem147, Tmem184b, Tmem186, Tmem218, Tmem242, Tmem35a, Tmem50b, Tmlhe, Tomm6, Tppp3, Trappc2l, Trim24, Trmt5,
Trpc4ap, Tubb4a, Txn1, Txndc5, Ube2v1, Ubl5, Ubr4, Uckl1, Ugp2, Usp48, Utp6, Vcp, Vkorc1l1, Vps37b, Vps37c, Vps72, Wnt1, Wnt4, Xrcc6, Yap1, Zcchc8, Zdhhc20, Zfp410, Zfp654, Zzz3

Set: Superior colliculus, zonal layer
